# lipoxin A4 metabolic process

Organism: Mus musculus
Source: Gene Ontology annotations
Aspect: biological process
Evidence codes: ISO sequence orthology; ISS sequence or structural similarity

The chemical reactions and pathways involving lipoxin A4. Lipoxin A4 is a C20 hydroxy fatty acid having (5S)-, (6R)- and (15S)-hydroxy groups as well as (7E)- (9E)-, (11Z)- and (13E)-double bonds.

Genes annotated directly (2):
- Cyp4f18 (cytochrome P450, family 4, subfamily f, polypeptide 18): involved in, ISO
- Ptgr1 (prostaglandin reductase 1): involved in, ISS

Further genes annotated to more specific terms (3):
- Alox12 (arachidonate 12-lipoxygenase)
- Alox8 (arachidonate 8-lipoxygenase)
- Alox15 (arachidonate 15-lipoxygenase)

Identifier: GO:2001302
Synonyms: lipoxin A4 metabolism; LXA4 metabolic process; LXA4 metabolism
Parent terms: is a long-chain fatty acid metabolic process; is a unsaturated fatty acid metabolic process; is a fatty acid derivative metabolic process
Child terms with annotated genes: lipoxin A4 biosynthetic process (3)
